Organism: Schizosaccharomyces pombe
Source: PomBase single-locus phenotype annotations

Genes whose perturbation gives this phenotype (2):
- met11: met11+ (wild_type, Overexpression, Enzyme assay data) PMID:12112238
- met9: met9+ (wild_type, Overexpression, Enzyme assay data) PMID:12112238

Phenotype: increased methylenetetrahydrofolate reductase (NADPH) activity
A molecular function phenotype in which the observed rate of methylenetetrahydrofolate reductase (NADPH) activity is increased.
Identifier: FYPO:0002698
Parent terms: is a increased catalytic activity; is a abnormal methylenetetrahydrofolate reductase (NADPH) activity
